srebp
Homo sapiens, Harmonizome dataset GeneRIF Biological Term Annotations

Set type: biological term
Association: gene-biological term associations from literature-supported statements describing functions of genes
Measurement: association by literature curation

Genes (18):
SREBF2, MIR33B, DAXX, SREBF1, NPC1, ABCD2, CDKN1A, SERINC2, OSBPL8, LIPC, MIR33A, SCAP, CYP19A1, RPS6KB1, ADIPOQ, NR1H3, PTEN, SCARB1
